polyposis
Homo sapiens, Harmonizome dataset GeneRIF Biological Term Annotations

Set type: biological term
Association: gene-biological term associations from literature-supported statements describing functions of genes
Measurement: association by literature curation

Genes (98):
CSNK2B, HLA-A, PTX3, IL10, WNT1, MUC1, HRAS, MYH11, IL9, AXIN1, TGFB1, ESR1, TP53, IGHE, TGFA, HDAC2, DNAJA3, MGMT, PLA2G4A, MMP8, CCL24, IL17A, STAT1, CFTR, PPARG,
FH, PDE4D, HLA-DQA1, KRAS, PLA2G2A, CCR3, MUC5AC, SCRIB, BRAF, APC, PTEN, IL33, IGF2, IL6, MMP1, SMAD4, HLA-DRB1, PON1, SFRP1, MIR20B, CTNNBIP1, MMP2, CD14, PRKN, HLA-DQB1,
PML, CCND1, MUC5B, SERPINE1, CDH1, IL4, POLE, CCL11, AXIN2, HLA-C, MIR126, PMS2, USP15, APC2, PTGS2, IL1A, IFNG, CXCL8, TNF, PSG9, POLD1, TIMP2, NOS2, FEN1, CSNK2A2,
POLB, EGFR, MSH3, STK11, ADRB2, VHL, HLA-DRA, TERT, DOCK4, MUTYH, IL1B, DCBLD2, CTNNB1, COPS5, BTRC, CCR1, TLR2, ABCB1, HLA-B, BMPR1A, COL11A1, MMP9, HMGB1
